# corneal opacity

Organism: Homo sapiens
Source: Harmonizome dataset HPO Gene-Disease Associations
Set type: phenotype
Association: gene-phenotype associations by mapping disease genes to disease phenotypes
Measurement: association by data aggregation

A reduction of corneal clarity. (Human Phenotype Ontology, HP_0007957)

Genes (174):
ABCA1 ABCD3 AIRE ALDH18A1 ALDH3A2 APOA1 APOB ARSB ASAH1 ATP7B B3GALNT2 B3GLCT B3GNT1 B9D1 B9D2 BAZ1B BMP4 BUB1 BUB1B BUB3 CC2D2A CEP290 CEP57 CHRDL1 CHST6
CLIP2 COL11A1 COL18A1 COL4A1 COL7A1 COL8A2 COX7B CRPPA CRYAA CRYBA4 CRYBB1 CRYBB2 CRYGC CRYGD CTNS CTSA CYP1B1 DHCR7 DST ELN ELP1 ELP4 EPHX2 ERCC6 ERCC8
ESCO2 FERMT1 FIG4 FKRP FKTN FLNB FOXC1 FOXE3 FRAS1 FREM2 FUCA1 GALNS GBA1 GJA8 GJB2 GJB3 GJB4 GJB6 GLA GLB1 GNPTAB GNPTG GRIP1 GTF2I GTF2IRD1
GUSB HCCS HDAC9 HMX1 HRAS IDUA IKBKG JAG1 KERA KRAS KRT12 KRT3 LAMA3 LARGE1 LCAT LDLR LETM1 LIFR LIMK1 LTBP2 MAF MBTPS2 MCOLN1 MKS1 MMP14
MMP2 NAGA NDP NELFA NEU1 NF2 NOD2 NSD2 NTRK1 OCLN OCRL PAPSS2 PAX6 PDGFB PDGFRB PEX1 PEX10 PEX11B PEX12 PEX13 PEX14 PEX16 PEX19 PEX2 PEX26
PEX3 PEX5 PEX6 PIGL PIK3R1 PITX2 PITX3 POMGNT1 POMGNT2 POMK POMT1 POMT2 PORCN PRDM5 PXDN RAB23 RAX RFC2 RIPK4 RPGRIP1 RPGRIP1L RXYLT1 SAT1 SC5D SETBP1
SLC20A2 SLC4A11 SLC4A4 SMARCAL1 SOX2 ST14 STS SUMF1 TAT TBCE TBL2 TBX1 TCTN2 TGFB2 TGFBI TMEM216 TMEM231 TMEM67 TRAPPC2 TRPV3 UBIAD1 UROS WDPCP YAP1

Link: http://compbio.charite.de/hpoweb/showterm?id=HP:0007957
